Organism: Aspergillus nidulans FGSC A4
Source: Gene Ontology annotations
Aspect: molecular function
Evidence codes: IEA electronic annotation

Genes annotated directly (1):
- ANIA_03634: enables, IEA

GO term: anthranilate phosphoribosyltransferase activity
Catalysis of the reaction: N-(5-phospho-beta-D-ribosyl)anthranilate + diphosphate = 5-phospho-alpha-D-ribose 1-diphosphate + anthranilate.
Identifier: GO:0004048
Parent terms: is a pentosyltransferase activity
